Organism: Escherichia coli K-12
Source: Gene Ontology annotations
Aspect: biological process
Evidence codes: IDA direct assay; IEP expression pattern; IMP mutant phenotype

Genes annotated directly (5):
- dnaK (chaperone protein DnaK): involved in, IMP PMID:35289645
- ibpB (small heat shock protein IbpB): acts upstream of or within, IMP PMID:18524928
- nlpE (sensor lipoprotein NlpE): acts upstream of or within, IMP PMID:7635807
- tig (trigger factor): involved in, IMP PMID:35289645
- ybaT (putative transporter YbaT): acts upstream of or within, IDA PMID:28611214; IEP PMID:28611214

Further genes annotated to more specific terms (6):
CopA(Z), cueO, cusA, cusB, cusC, cusF

GO term: stress response to copper ion
Any process that results in a change in state or activity of a cell or an organism (in terms of movement, secretion, enzyme production, gene expression, etc.) as a result of a disturbance in organismal or cellular homeostasis caused by a copper ion stimulus.
Identifier: GO:1990169
Synonyms: response to copper ion stress
Parent terms: is a response to copper ion; is a stress response to metal ion
Child terms with annotated genes: detoxification of copper ion (6)
